Artibeus concolor: curated Gene Ontology annotations
Source: UniProt-GOA
Evidence codes: ISS sequence or structural similarity

mitochondrial inner membrane (cellular component, GO:0005743)
- MT-CYB (Cytochrome b): located in, ISS
